Organism: Xenopus laevis
Source: Gene Ontology annotations
Aspect: biological process
Evidence codes: ISS sequence or structural similarity

Genes annotated directly (1):
- slc44a4.L (solute carrier family 44 member 4 L homeolog): acts upstream of or within, ISS

GO term: neuromast hair cell development
The process whose specific outcome is the progression of a neuromast hair cell over time, from its formation to the mature structure. A neuromast hair cell is a hair cell that acts as a sensory receptor of the neuromast; it is morphologically polarized as a result of the relative position of the single kinocilium and the clusters of stereocilia on its apical surface. Cell development does not include the steps involved in committing a cell to a specific fate.
Identifier: GO:0035675
Parent terms: is a neuron development; part of neuromast hair cell differentiation
